Gene list: Natural Killer cell:Blood
Species: Homo sapiens
Database: Enrichr library CellMarker Augmented 2021
Set type: marker genes of a cell type
Resource: http://biocc.hrbmu.edu.cn/CellMarker/

Genes (11):
CD19 CD2 CD3D CD3E CD3G FCGR3A FCGR3B ITGAM KLRC1 KLRD1 NCAM1
